Gene list: rRNA processing in the mitochondrion
Species: Homo sapiens
Database: Harmonizome dataset Reactome Pathways 2024
Link: https://reactome.org/PathwayBrowser/#/R-HSA-8868766
Set type: pathway
Association: protein-pathway associations from curated pathways
Measurement: association by literature curation

Genes (10):
- ELAC2 (elaC ribonuclease Z 2)
- HSD17B10 (hydroxysteroid 17-beta dehydrogenase 10)
- MRM1 (mitochondrial rRNA methyltransferase 1)
- MRM2 (mitochondrial rRNA methyltransferase 2)
- MRM3 (mitochondrial rRNA methyltransferase 3)
- MTERF4 (mitochondrial transcription termination factor 4)
- NSUN4 (NOP2/Sun RNA methyltransferase 4)
- PRORP (protein only RNase P catalytic subunit)
- TFB1M (transcription factor B1, mitochondrial)
- TRMT10C (tRNA methyltransferase 10C, mitochondrial RNase P subunit)
